guanylyltransferase activity
Pseudomonas aeruginosa PAO1, Gene Ontology annotations

Catalysis of the transfer of a guanylyl group to an acceptor.

Identifier: GO:0070568
Parent terms: is a nucleotidyltransferase activity
Child terms with annotated genes: mannose-1-phosphate guanylyltransferase (GTP) activity (3); cobinamide phosphate guanylyltransferase activity (1); molybdenum cofactor guanylyltransferase activity (1)
Aspect: molecular function
Evidence codes: IEA electronic annotation

Genes annotated directly (1):
- mobA (molybdenum cofactor guanylyltransferase): enables, IEA

Further genes annotated to more specific terms (4):
wbpW, pslB, cobP, algA
